GO0045600 positive regulation of fat cell differentiation
Mus musculus, miEAA, miRWalk GO mature

microRNAs (25):
mmu-let-7b-5p, mmu-miR-101a-3p, mmu-miR-103-3p, mmu-miR-124-3p, mmu-miR-134-5p, mmu-miR-136-5p, mmu-miR-149-5p, mmu-miR-15a-5p, mmu-miR-17-5p, mmu-miR-181a-5p, mmu-miR-190a-5p, mmu-miR-19b-3p, mmu-miR-1a-3p, mmu-miR-206-3p, mmu-miR-26a-5p, mmu-miR-27a-3p, mmu-miR-30e-5p, mmu-miR-324-3p, mmu-miR-340-5p, mmu-miR-362-5p, mmu-miR-541-5p, mmu-miR-709, mmu-miR-758-3p, mmu-miR-7b-5p, mmu-miR-9-5p
